# PMC5937716 F3

Organism: Homo sapiens
Source: Enrichr library PFOCR Pathways 2023
Set type: genes read from a pathway figure of a published paper
Resource: https://pfocr.wikipathways.org/

Genes (10):
- ARSB (arylsulfatase B)
- CALY (calcyon neuron specific vesicular protein)
- CAT (catalase)
- CS (citrate synthase)
- GABARAP (GABA type A receptor-associated protein)
- LEP (leptin)
- MECR (mitochondrial trans-2-enoyl-CoA reductase)
- NAT1 (N-acetyltransferase 1)
- NAT2 (N-acetyltransferase 2)
- SOST (sclerostin)

Study: PMC5937716
